Organism: Escherichia coli K-12
Source: Gene Ontology annotations
Aspect: biological process
Evidence codes: IEA electronic annotation; NAS non-traceable author statement

Genes annotated directly (9):
- flhA (flagellar biosynthesis protein FlhA): involved in, NAS PMID:31337100
- fliO (flagellar biosynthesis protein FliO): involved in, NAS PMID:31337100
- fliH (flagellar biosynthesis protein FliH): involved in, NAS PMID:31337100
- fliI (flagellar export ATPase FliI): involved in, NAS PMID:31337100; IEA
- flhB (flagellar biosynthesis protein FlhB): involved in, NAS PMID:31337100
- fliP (flagellar biosynthesis protein FliP): involved in, NAS PMID:31337100
- fliR (flagellar biosynthesis protein FliR): involved in, NAS PMID:31337100
- fliJ (flagellar biosynthesis protein FliJ): involved in, NAS PMID:31337100
- fliQ (flagellar biosynthesis protein FliQ): involved in, NAS PMID:31337100

Complexes and other annotated entities (1):
- Flagellar export complex: involved in, NAS PMID:31337100

GO term: protein secretion by the type III secretion system
The process in which proteins are transferred into the extracellular milieu or directly into host cells by the bacterial type III secretion system; secretion occurs in a continuous process without the distinct presence of periplasmic intermediates and does not involve proteolytic processing of secreted proteins.
Identifier: GO:0030254
Synonyms: protein secretion by the T3S; protein secretion by the T3SS; protein secretion by the TTSS; protein secretion by the type III protein secretion system; type III protein secretion system
Parent terms: is a protein secretion; is a protein transmembrane transport
